Organism: Homo sapiens
Source: Enrichr library lncHUB lncRNA Co-Expression
Set type: genes whose expression correlates most with the named gene across public RNA-seq samples
Resource: https://amp.pharm.mssm.edu/lnchub/

Genes (100):
- METTL25B (methyltransferase like 25B)
- RO60 (Ro60, Y RNA binding protein)
- H2BC5 (H2B clustered histone 5)
- ERMARD (ER membrane associated RNA degradation)
- COP1 (COP1 E3 ubiquitin ligase)
- NECTIN4 (nectin cell adhesion molecule 4)
- ZNF124 (zinc finger protein 124)
- TAS2R19 (taste 2 receptor member 19)
- ZBTB37 (zinc finger and BTB domain containing 37)
- ERV3-1 (endogenous retrovirus group 3 member 1, envelope)
- BOLA1 (bolA family member 1)
- TADA1 (transcriptional adaptor 1)
- PARP6 (poly(ADP-ribose) polymerase family member 6)
- SDHC (succinate dehydrogenase complex subunit C)
- PET100 (PET100 cytochrome c oxidase chaperone)
- NOTCH2NLA (notch 2 N-terminal like A)
- DCAF8 (DDB1 and CUL4 associated factor 8)
- SCYL3 (SCY1 like pseudokinase 3)
- OR13H1 (olfactory receptor family 13 subfamily H member 1)
- TMEM218 (transmembrane protein 218)
- PIGM (phosphatidylinositol glycan anchor biosynthesis class M)
- HSPH1 (heat shock protein family H (Hsp110) member 1)
- H2BC18 (H2B clustered histone 18)
- ARIH1 (ariadne RBR E3 ubiquitin protein ligase 1)
- SUCO (SUN domain containing ossification factor)
- ADAM20 (ADAM metallopeptidase domain 20)
- ZNF587B (zinc finger protein 587B)
- ZNF799 (zinc finger protein 799)
- ATF6 (activating transcription factor 6)
- GRHL1 (grainyhead like transcription factor 1)
- CEP350 (centrosomal protein 350)
- PSMD4 (proteasome 26S subunit ubiquitin receptor, non-ATPase 4)
- ZNF117 (zinc finger protein 117)
- C19orf18 (chromosome 19 open reading frame 18)
- KRABD5 (KRAB domain containing 5)
- MRPL24 (mitochondrial ribosomal protein L24)
- ADCY10 (adenylate cyclase 10)
- MYO9A (myosin IXA)
- ODR4 (odr-4 GPCR localization factor homolog)
- FSIP2 (fibrous sheath interacting protein 2)
- ZNG1E (Zn regulated GTPase metalloprotein activator 1E)
- FIRRM (FIGNL1 interacting regulator of recombination and mitosis)
- ZNF121 (zinc finger protein 121)
- DEDD (death effector domain containing)
- TOR1AIP2 (torsin 1A interacting protein 2)
- SKIL (SKI like proto-oncogene)
- ATOSA (atos homolog A)
- HSD17B7 (hydroxysteroid 17-beta dehydrogenase 7)
- LOC102724594 (U2 small nuclear RNA auxiliary factor 1 like 5)
- GCNT7 (glucosaminyl (N-acetyl) transferase family member 7)
- C1orf56 (chromosome 1 open reading frame 56)
- USP31 (ubiquitin specific peptidase 31)
- UCHL5 (ubiquitin C-terminal hydrolase L5)
- H3C4 (H3 clustered histone 4)
- NEBL (nebulette)
- ZNF891 (zinc finger protein 891)
- DCAF6 (DDB1 and CUL4 associated factor 6)
- TAS2R30 (taste 2 receptor member 30)
- ZBTB25 (zinc finger and BTB domain containing 25)
- MINDY2 (MINDY lysine 48 deubiquitinase 2)
- PPOX (protoporphyrinogen oxidase)
- ZNF823 (zinc finger protein 823)
- NUDT17 (nudix hydrolase 17)
- RC3H1 (ring finger and CCCH-type domains 1)
- CCSER1 (coiled-coil serine rich protein 1)
- TRMT1L (tRNA methyltransferase 1L)
- USP50 (ubiquitin specific peptidase 50)
- ZNF443 (zinc finger protein 443)
- MRPL55 (mitochondrial ribosomal protein L55)
- ZNF66 (zinc finger protein 66)
- SWT1 (SWT1 RNA endoribonuclease homolog)
- CLK3 (CDC like kinase 3)
- PIGC (phosphatidylinositol glycan anchor biosynthesis class C)
- TMEM202 (transmembrane protein 202)
- ADGRG6 (adhesion G protein-coupled receptor G6)
- UNC13C (unc-13 homolog C)
- ZNF626 (zinc finger protein 626)
- RALGPS2 (Ral GEF with PH domain and SH3 binding motif 2)
- RABGAP1L (RAB GTPase activating protein 1 like)
- CHD2 (chromodomain helicase DNA binding protein 2)
- REL (REL proto-oncogene, NF-kB subunit)
- KRTCAP2 (keratinocyte associated protein 2)
- BRWD1 (bromodomain and WD repeat domain containing 1)
- TAS2R46 (taste 2 receptor member 46)
- UHMK1 (U2AF homology motif kinase 1)
- CDC73 (cell division cycle 73)
- PPCDC (phosphopantothenoylcysteine decarboxylase)
- VAMP4 (vesicle associated membrane protein 4)
- WDR74 (WD repeat domain 74)
- METTL18 (methyltransferase 18, RPL3 N3(tau)-histidine)
- ZNF638 (zinc finger protein 638)
- FAM185A (family with sequence similarity 185 member A)
- GPHRB (golgi pH regulator B)
- UBN2 (ubinuclein 2)
- OR5P3 (olfactory receptor family 5 subfamily P member 3)
- ACBD6 (acyl-CoA binding domain containing 6)
- GPHRA (golgi pH regulator A)
- LAMTOR2 (late endosomal/lysosomal adaptor, MAPK and MTOR activator 2)
- OCLM
- ADAM10 (ADAM metallopeptidase domain 10)

Gene list: DNM3-IT1
